Samhd1
Mus musculus, miEAA, miRTarBase mature

microRNAs (6):
- mmu-miR-185-5p
- mmu-miR-1943-5p
- mmu-miR-335-5p
- mmu-miR-3473a
- mmu-miR-541-5p
- mmu-miR-882
